HOXB8 (homeobox B8)
Homo sapiens, ChEA3 tissue library, colon

Content: genes co-expressed with the factor in samples of this tissue

Co-expressed genes (300):
MSX1, MCM7, ADRA2C, ZBTB12, BCL2L1, GEMIN4, MRGBP, MYEOV, ATIC, POLD1, GJA3, DNAAF5, SSRP1, KIF4A, H2AX, PDAP1, MCM6, PIMREG, HOXB6, CCT7, E2F1, PABIR2, AHCY, TYMS, NONO,
MAGEB17, CDCA8, NCAPD2, TMEM201, SLC3A2, DHX33, HNRNPA0, EIF5A, CENPO, KRT5, WDR5, TRIM28, FANCG, AURKB, MRM2, PRMT1, RAD23B, UNG, CADM4, PRR20C, NUP188, RBP1, PRR20A, PRR20B, PRR20D,
PRR20E, FBL, PRR18, CDC20, LMNB2, MCM2, PTBP1, MCM4, QSOX2, COL9A3, RUVBL2, U2AF2, MAGEF1, CDK4, SHMT2, TOMM40, HOXB3, GPI, HASPIN, BYSL, FGF18, CDCA5, CCT6A, TSSK5P, FEN1,
SLC1A5, KHDRBS1, PAQR4, KREMEN2, SAE1, MYBBP1A, PPP1R26, KRT71, TWNK, AIF1L, APCDD1, AGBL5, MRTO4, NFE2L3, NAT10, PLXNA1, CCT4, ANKRD13B, STIP1, TUBA1B, TPX2, STMN3, AMOTL2, SIGMAR1, POMGNT2,
ASIC1, ELAC2, TOMM34, UHRF1, CSE1L, DBF4, TUBB, ENTR1, PPIA, CAD, ETV4, KHSRP, PSMD3, GTF3C4, PPM1G, RNPS1, PIGW, ABCF2, FOXM1, INCENP, UBA1, TRAP1, AC004967.7, NOC2L, ETV5,
POC1A, MOSPD1, WNT6, RPA1, GAD1, KPNA2, NOP2, SAPCD2, PRAG1, PA2G4, EFTUD2, UTP14A, GTSE1, MCM3, PSMD11, SNRPB, C1QBP, RRP9, BMP7, ELAVL1, NAT14, PLEKHN1, SCRN1, ZNF48, SMCO2,
TCOF1, RAN, CSTF2, EIF4H, USP5, BUD23, CDT1, POLE3, USP39, KRT23, CCT8, CDK2, SP5, EIF3C, EPOP, RP11-216M21.4, NSMF, BUB1, FOXD1, MRPS2, NCAPG2, RNF208, TNS4, FTSJ1, PTPA,
APEX2, THOC3, CBX3, ZMYND19, DBIL5P, LLGL1, DDIAS, TEAD4, IGSF9B, METRN, ALYREF, SLC48A1, THOP1, FBXO5, CAMK2N2, AEN, RAD54L, PRMT5, HMMR, GPC1, GANAB, CTU2, HMGB3, PLK1, HPRT1,
BOD1, POM121C, PARP1, WWC1, CDCA4, NGFR, DPH2, FJX1, FASTKD4, IPO4, JPH3, FGFRL1, GRWD1, KRT74, CHPF, POP7, NKRF, SRSF2, MTA1, PRPF8, CKAP2, ARHGAP11A, FBXL16, BCAN, PPP5C,
NOL6, HDHD5, POU3F1, SENP3, AURKA, MGAT5B, RNF26, STRA6, EIF4A1, BIRC5, MAD2L1, ATAD3A, PTDSS2, CBX8, KLF14, UBE2S, CDC25A, RAC3, KIF20A, LSM14B, RP11-573D15.1, EN2, WDR62, ZIC2, NXT1,
CARM1, PAICS, SPINDOC, CENPA, PSMA7, ZNF146, DAMA-236L13.19, ANLN, TCF3, EIF2AK1, PMPCA, RPSA, HMGB2, NME1, FOXL2, CENPH, CCT5, FOXQ1, HSP90AA1, UTP4, ERH, SOX9, RRP1B, PGAM1, ESPL1,
GMPS, PFAS, AGRN, ANP32A, ENO1, TKT, PBK, SUPT16H, LRRC42, NCBP2, KIF18B, RBM14, STMN1, ISM1, SMPD4, HSPD1, FGF3, UNC5A, NPM2, NAP1L4, EID2, CENPV, ERCC6L, CBX2, UBFD1
